ICK (ciliogenesis associated kinase 1)
Homo sapiens, KEA3, PhosphoSitePlus 2021 library

Content: substrates from PhosphoSitePlus

Substrates (3):
- BAG6 (BAG cochaperone 6)
- RPTOR (regulatory associated protein of MTOR complex 1)
- KIF3A (kinesin family member 3A)
